# glucan 1,3-alpha-glucosidase activity

Organism: Mus musculus
Source: Gene Ontology annotations
Aspect: molecular function
Evidence codes: IBA biological aspect of ancestor; IDA direct assay; IEA electronic annotation; ISO sequence orthology; ISS sequence or structural similarity

Catalysis of the hydrolysis of terminal (1->3)-alpha-D-glucosidic links in 1,3-alpha-D-glucans.

Genes annotated directly (1):
- Ganab (alpha glucosidase 2 alpha neutral subunit): enables, IDA PMID:27462106; ISS; IBA; IEA; 1 more

Identifier: GO:0033919
Parent terms: is a alpha-glucosidase activity
